# pseudohypoparathyroidism type 1A

Organism: Rattus norvegicus
Source: Rat Genome Database disease ontology annotations
Evidence codes: ISO sequence orthology; ISS sequence or structural similarity

A pseudohypoparathyroidism that characterized by shortening and widening of long bones located in the hand or located in the foot along with short stature, obesity, rounded face, and lack of responsiveness to parathyroid hormone that has material basis in a mutation resulting in loss of function of the Gs-alpha isoform of the GNAS gene on the maternal allele. This results in expression of the Gs-alpha protein only from the paternal allele.

Genes annotated directly (2):
- Gnas (GNAS complex locus): ISO from OMIM; ISO from ClinVar PMID:10980525; ISO PMID:11095461; 2 more
- Pthlh (parathyroid hormone-like hormone): ISS from MouseDO

Identifier: DOID:0080053
Synonyms: Albright's hereditary osteodystrophy; Albright hereditary osteodystrophy; Albright hereditary osteodystrophy with multiple hormone resistance; PHP1A; PHP IA; pseudohypoparathyroidism 1A
Parent terms: is a pseudohypoparathyroidism
